Cell type: LLC_267, allen brain
Species: Homo sapiens
Database: Human Reference Atlas ASCT+B tables
Located in: cerebral cortex
Organ: allen brain
References: Siletti, Kimberly et al. 2022. "Transcriptomic diversity of cell types across the adult human brain." bioRxiv. https://doi.org/10.1101/2022.10.12.511898; https://doi.org/10.1101/2022.10.12.511898

Gene markers (3):
- MET (MET proto-oncogene, receptor tyrosine kinase)
- CHST9 (carbohydrate sulfotransferase 9)
- DDR2 (discoidin domain receptor tyrosine kinase 2)
